Drug-mediated inhibition of MET activation
Rattus norvegicus, Reactome, Enrichment Map gene sets

Identifier: 10187105
Note: members projected from human orthologs

Genes (2):
- Hgf (hepatocyte growth factor)
- Met (MET proto-oncogene, receptor tyrosine kinase)
